Organism: Rattus norvegicus
Source: Gene Ontology annotations
Aspect: biological process
Evidence codes: IEP expression pattern

Genes annotated directly (3):
- Abcb1a (ATP binding cassette subfamily B member 1A): involved in, IEP PMID:16353156
- Abcb1b (ATP-binding cassette, sub-family B member 1B): involved in, IEP PMID:16353156
- Cda (cytidine deaminase): involved in, IEP PMID:16353156

GO term: cellular response to external biotic stimulus
Any process that results in a change in state or activity of a cell (in terms of movement, secretion, enzyme production, gene expression, etc.) as a result of an external biotic stimulus, an external stimulus caused by, or produced by living things.
Identifier: GO:0071217
Parent terms: is a response to external biotic stimulus; is a cellular response to biotic stimulus; is a cellular response to external stimulus
